Disease: polycystic kidney disease 6
Species: Rattus norvegicus
Database: Alliance of Genome Resources disease annotations
Description: An autosomal dominant polycystic kidney disease characterized by the development of multiple small renal cysts and progression to renal insufficiency or end-stage renal disease (ESRD) most often after the sixth decade that has material basis in heterozygous mutation in the DNAJB11 gene on chromosome 3q27.
Identifier: DOID:0060951
Synonyms: DNAJB11-RELATED CONDITION; PKD6; Polycystic Kidney Disease 6 with or without Polycystic Liver Disease
Parent terms: is a autosomal dominant polycystic kidney disease
Evidence codes: IEA electronic annotation

Associated genes (1):
- Dnajb11 (DnaJ heat shock protein family (Hsp40) member B11): implicated via orthology, IEA based on DNAJB11 (Hsa)
